# midgut development (GO:0007494)

Organism: Drosophila melanogaster
Source: FlyEnrichr library GO Biological Process GeneRIF Predicted zscore
Set type: genes predicted for the term from their co-expression with genes already linked to it

Genes (42):
mop, Vps35, Pi3K92E, Rab6, kst, EndoGI, loco, Graf, SREBP, Socs36E, MAPk-Ak2, Hem, disp, Myo31DF, Pak, Vps16A, pes, spi, Sara, RtGEF, mib1, mys, Dark, Sec6, MTF-1,
Cyfip, cpa, Cdc42, Src42A, cora, Patronin, Ge-1, AGO2, Uvrag, Jra, gammaCOP, puc, Exo84, Pak3, GM130, RNaseZ, l(2)gd1
